# mesenchymal cell apoptotic process

Organism: Rattus norvegicus
Source: Gene Ontology annotations
Aspect: biological process
Evidence codes: ISO sequence orthology

Any apoptotic process in a mesenchymal cell. A mesenchymal cell is a loosely associated cell that is part of the connective tissue in an organism. Mesenchymal cells give rise to more mature connective tissue cell types.

Genes annotated directly (3):
- Ednra (endothelin receptor type A): involved in, ISO
- Etv6 (ETS variant transcription factor 6): acts upstream of or within, ISO
- Tbx1 (T-box transcription factor 1): involved in, ISO

Identifier: GO:0097152
Parent terms: is a apoptotic process
